Organism: Bos taurus
Source: Gene Ontology annotations
Aspect: biological process
Evidence codes: IEA electronic annotation

Genes annotated directly (3):
- DAPK1 (death associated protein kinase 1): involved in, IEA
- PRKCD (protein kinase C delta): involved in, IEA
- PRKD1 (protein kinase D1): involved in, IEA

Further genes annotated to more specific terms (1):
MGST1

GO term: cellular response to hydroperoxide
Any process that results in a change in state or activity of a cell (in terms of movement, secretion, enzyme production, gene expression, etc.) as a result of a hydroperoxide stimulus. Hydroperoxides are monosubstitution products of hydrogen peroxide, HOOH.
Identifier: GO:0071447
Parent terms: is a response to hydroperoxide; is a cellular response to oxidative stress; is a cellular response to oxygen-containing compound
Child terms with annotated genes: cellular response to lipid hydroperoxide (1)
